Familial hyperaldosteronism type I ORPHA:403
Homo sapiens, Enrichr library Orphanet Augmented 2021

Set type: genes associated with a disease
Resource: http://www.orphadata.org/

Genes (100):
- ABCD1P2 (ATP binding cassette subfamily D member 1 pseudogene 2)
- AC079355
- ADAM30 (ADAM metallopeptidase domain 30)
- ADAM6 (ADAM metallopeptidase domain 6 (pseudogene))
- ANHX (anomalous homeobox)
- CCER1 (coiled-coil glutamate rich protein 1)
- CUBNP1 (cubilin pseudogene 1)
- CYP11B1 (cytochrome P450 family 11 subfamily B member 1)
- CYP11B2 (cytochrome P450 family 11 subfamily B member 2)
- DNAJB8 (DnaJ heat shock protein family (Hsp40) member B8)
- DUX4L16 (double homeobox 4 like 16 (pseudogene))
- DUX4L17 (double homeobox 4 like 17 (pseudogene))
- DUX4L18 (double homeobox 4 like 18 (pseudogene))
- DUX4L19 (double homeobox 4 like 19 (pseudogene))
- DUX4L21 (double homeobox 4 like 21 (pseudogene))
- DUX4L25 (double homeobox 4 like 25 (pseudogene))
- DUX4L45 (double homeobox 4 like 45 (pseudogene))
- FAM231C
- FAM47B (family with sequence similarity 47 member B)
- FAM90A23 (family with sequence similarity 90 member A23)
- GML (glycosylphosphatidylinositol anchored molecule like)
- HTR3D (5-hydroxytryptamine receptor 3D)
- IRX1P1 (iroquois homeobox 1 pseudogene 1)
- KIF2B (kinesin family member 2B)
- KIR3DL3 (killer cell immunoglobulin like receptor, three Ig domains and long cytoplasmic tail 3)
- KRT126P (keratin 126, pseudogene)
- NLRP13 (NLR family pyrin domain containing 13)
- NOBOX (NOBOX oogenesis homeobox)
- NUP210P1 (nucleoporin 210 pseudogene 1)
- OR10A7 (olfactory receptor family 10 subfamily A member 7)
- OR10C1 (olfactory receptor family 10 subfamily C member 1)
- OR10H3 (olfactory receptor family 10 subfamily H member 3)
- OR10H4 (olfactory receptor family 10 subfamily H member 4)
- OR10K1 (olfactory receptor family 10 subfamily K member 1)
- OR11G2 (olfactory receptor family 11 subfamily G member 2)
- OR11H1 (olfactory receptor family 11 subfamily H member 1)
- OR14J1 (olfactory receptor family 14 subfamily J member 1)
- OR1D2 (olfactory receptor family 1 subfamily D member 2)
- OR1D3P (olfactory receptor family 1 subfamily D member 3 pseudogene)
- OR1D4 (olfactory receptor family 1 subfamily D member 4)
- OR1D5 (olfactory receptor family 1 subfamily D member 5)
- OR1I1 (olfactory receptor family 1 subfamily I member 1)
- OR1S2 (olfactory receptor family 1 subfamily S member 2)
- OR2J1 (olfactory receptor family 2 subfamily J member 1)
- OR2M2 (olfactory receptor family 2 subfamily M member 2)
- OR2M5 (olfactory receptor family 2 subfamily M member 5)
- OR2M7 (olfactory receptor family 2 subfamily M member 7)
- OR2T12 (olfactory receptor family 2 subfamily T member 12)
- OR2T7 (olfactory receptor family 2 subfamily T member 7 (gene/pseudogene))
- OR2V2 (olfactory receptor family 2 subfamily V member 2)
- OR2W5 (olfactory receptor family 2 subfamily W member 5 (gene/pseudogene))
- OR2Z1 (olfactory receptor family 2 subfamily Z member 1)
- OR3A4P (olfactory receptor family 3 subfamily A member 4 pseudogene)
- OR4C5 (olfactory receptor family 4 subfamily C member 5)
- OR4D2 (olfactory receptor family 4 subfamily D member 2)
- OR4K5 (olfactory receptor family 4 subfamily K member 5)
- OR4M1 (olfactory receptor family 4 subfamily M member 1)
- OR6C3 (olfactory receptor family 6 subfamily C member 3)
- OR6K2 (olfactory receptor family 6 subfamily K member 2)
- OR7C2 (olfactory receptor family 7 subfamily C member 2)
- OR7D4 (olfactory receptor family 7 subfamily D member 4)
- OR7G2 (olfactory receptor family 7 subfamily G member 2)
- OR8U3 (olfactory receptor family 8 subfamily U member 3)
- OR9Q2 (olfactory receptor family 9 subfamily Q member 2)
- POM121L3P (POM121 transmembrane nucleoporin like 3, pseudogene)
- PPP1R26P2 (protein phosphatase 1 regulatory subunit 26 pseudogene 2)
- PPP1R26P3 (protein phosphatase 1 regulatory subunit 26 pseudogene 3)
- PPP1R26P5 (protein phosphatase 1 regulatory subunit 26 pseudogene 5)
- PRNT (prion locus lncRNA, testis expressed)
- PRR20A (proline rich 20A)
- PRR20B (proline rich 20B)
- PRR20C (proline rich 20C)
- PRR20D (proline rich 20D)
- PRR20E (proline rich 20E)
- PRR21 (proline rich 21)
- PRR30 (proline rich 30)
- REXO1L2P (REXO1 like 2, pseudogene)
- REXO1L6P (REXO1 like 6, pseudogene)
- REXO1L8P (REXO1 like 8, pseudogene)
- SALL1P1 (spalt like transcription factor 1 pseudogene 1)
- SCN10A (sodium voltage-gated channel alpha subunit 10)
- SERPINA13P (serpin family A member 13, pseudogene)
- SLC29A4P2 (solute carrier family 29 member 4 pseudogene 2)
- SPAG11A (sperm associated antigen 11A)
- SPATA31B1P (SPATA31 subfamily B member 1, pseudogene)
- SPATA31D1 (SPATA31 subfamily D member 1)
- SPATA31D2P (SPATA31 subfamily D member 2, pseudogene)
- SPATA31D3 (SPATA31 subfamily D member 3)
- SPATA31D4 (SPATA31 subfamily D member 4)
- SPATA31D5P (SPATA31 subfamily D member 5, pseudogene)
- SPATA31E2P (SPATA31 subfamily E member 2, pseudogene)
- SPATA31E3P (SPATA31 subfamily E member 3, pseudogene)
- SUN5 (Sad1 and UNC84 domain containing 5)
- TAS1R2 (taste 1 receptor member 2)
- TBC1D3P3 (TBC1 domain family member 3 pseudogene 3)
- TEKTL1 (tektin like 1)
- TMCC1P1 (transmembrane and coiled-coil domain family 1 pseudogene 1)
- TRIM42 (tripartite motif containing 42)
- TRIM64C (tripartite motif containing 64C)
- TRIM64DP (tripartite motif containing 64D, pseudogene)
